Organism: Homo sapiens
Source: miEAA, miRWalk GO mature

microRNAs (12):
- hsa-miR-210-3p
- hsa-miR-138-5p
- hsa-miR-218-5p
- hsa-miR-124-3p
- hsa-miR-128-3p
- hsa-miR-92b-3p
- hsa-let-7a-5p
- hsa-miR-148b-3p
- hsa-miR-10a-5p
- hsa-miR-17-5p
- hsa-miR-1229-3p
- hsa-miR-16-5p

microRNA set: GO0050795 regulation of behavior
